292 min post first-cleavage Ce
Caenorhabditis elegans, WormBase development annotations

The time period encompassing the 292nd minute post first cleavage at 20 Centigrade with respect to Sulston's lineage tree.

Identifier: WBls:0000403
Parent terms: is a occurrent; is a C. elegans life stage occurring during enclosing embryo; part of enclosing embryo Ce

Genes expressed at this stage: WBPaper00040986 (72):
alr-1, ama-1, attf-4, B0310.2, C25D7.10, C50F7.5, cdc-5L, ceh-16, ceh-21, ceh-32, ceh-36, ceh-41, ceh-43, cep-1, cnd-1, dhhc-10, die-1, dpy-31, dsl-1, eef-1A.1, egl-27, egl-5, elt-1, elt-6, eor-1,
F16B12.6, F21D5.9, fkh-4, gadr-1, ges-1, glp-1, lin-11, lin-26, lin-32, lin-39, lsy-27, mab-5, madf-10, mir-57, mnm-2, moe-3, myrf-2, nfyb-1, nhr-171, nhr-23, nhr-25, nhr-49, nhr-68, nhr-69, pal-1,
pbrm-1, pgp-3, pha-4, pros-1, R144.3, rad-54.L2, rbm-26, saeg-2, sdz-28, sma-9, sup-37, swsn-7, T22C8.3, tbx-11, tbx-8, tbx-9, tlp-1, tps-2, ttx-3, unc-130, vab-7, zip-8
